Organism: Drosophila melanogaster
Source: Gene Ontology annotations
Aspect: molecular function
Evidence codes: ISS sequence or structural similarity

Genes annotated directly (1):
- Dus4: enables, ISS

GO term: tRNA-dihydrouridine20b synthase activity
Catalysis of the reaction: a 5,6-dihydrouracil20b in tRNA + NAD(P) = H+ + a uracil20b in tRNA + NAD(P)H.
Identifier: GO:0102267
Parent terms: is a tRNA dihydrouridine synthase activity
